Organism: Homo sapiens
Source: ChEA3 tissue library, colon
Content: genes co-expressed with the factor in samples of this tissue

Co-expressed genes (300):
MVP, PTPRH, ERN2, GPA33, HECTD3, VILL, PPP1R1B, IL17RE, CES3, SACK1E, TNFRSF11A, SLC44A4, KLC4, USH1C, PLA2G4F, ENTPD6, CDHR5, SMPD3, CAPN5, EPS8L3, TJP3, AOC1, FUT3, CES2, B3GNT3,
BICDL2, CLDN3, ELAPOR1, SDCBP2, CYP4F12, ST6GALNAC1, CHST5, PRR15, IHH, VSIG2, EPHX2, PTK6, MUC20, FXYD3, NR1I2, CANT1, LPCAT4, NIPAL2, TCEA3, LPAR5, RFLNA, CDX1, B4GALNT3, SEMA4G, CDC42EP5,
CMPK1, ERBB3, MOGAT2, VDR, SH3RF2, CRACDL, CLRN3, EPHA10, CACFD1, FOXD2, ATP2C2, OAF, TST, KCNQ1, GGT6, DQX1, SLC22A23, PPP1R14D, CLDN23, WNK4, RIOK3, FOXA3, CDH17, GUCY2C, INAVA,
MAPK13, ELF3, PLEKHA6, TMEM63B, CC2D1A, ELMO3, SERINC2, AIFM3, HEPACAM2, GALNT12, RP11-77K12.7, RIPK3, LDHD, OSBPL7, CDC50B, FMO5, MYO7B, LRATD1, RAPGEFL1, MISP, LGALS4, FHIP1B, SGPP2, GPRC5C, FRZB,
ACADVL, TMEM53, AMN, TTC22, TPD52, GIPC1, TSPAN3, ENTPD8, BDH1, MIR1199, SLC35D2, BTNL3, SLC67A1, SCNN1A, MAOA, MMP28, IGSF8, RETSAT, OTULINL, SLC44A3, TRABD2A, MAPK3, ZBTB7B, TTC39A, FUCA1,
TMEM54, MINK1, SLC44A1, SLC60A1, CLDN7, MMP15, HNF4A, TMEM45B, KLK1, HSD11B2, TMEM87B, HEPH, PITPNM3, STAP2, ESRP2, RHBDL2, BCL2L15, C1orf21, DAB2IP, GPT, ASL, AKR7A3, TMPRSS2, B3GALT5, SLC39A5,
ACAA1, MINDY1, PCDH1, NAAA, PROM2, MTMR11, VAMP8, SLC26A6, VIPR1, NHSL3, NDRG2, TPRN, SHROOM1, CHDH, PARM1, CNPPD1, TMPRSS4, NOXA1, FAM3D, FAAH, AGPAT2, LLGL2, PPFIBP2, TRPM4, MON1B,
DNM2, ACSS2, ETFDH, HHLA2, ACADS, GSDMB, NGEF, MYO1A, PGAP3, ILDR1, ANKRD9, KIF13B, LNX1, HDHD3, ST3GAL4, CNNM4, ADCY6, ST14, TMCO4, DECR2, IMPA2, GRTP1, ARHGAP44, SOWAHB, SLC67A1-AS,
ARHGEF10L, TMEM184A, TFCP2L1, SRC, MPST, GALE, MYH14, CYP2J2, PLEKHA7, ABCC3, AC009014.3, ACVR1B, CCL15, LIPH, TMEM127, C2orf72, TLDC2, EPN3, PRKAB1, ABO, TDP2, APOBR, MOB3B, GPRIN2, PRR5L,
TMEM59, PAQR8, BCAS1, GPR108, CGN, NUDT16, RAB40C, VAV3, TMEM253, PLBD1, UQCRC1, PADI2, LGALS9B, ACSF2, COG3, TMEM125, LRIG3, MB, LEFTY1, TP53INP2, DGAT1, TPSG1, CDHR1, BAIAP2L2, VPS37B,
SEMA3B, GUCD1, COXFA4L3, MGLL, IL17RC, PKP3, CTSA, GSTM4, SDHA, FOXA2, LRRC31, NEURL1, PIGZ, ACY1, GOLM1, ALS2CL, SDC1, BTNL8, ARSL, GRAMD4, CKMT1A, RBM47, LIMK2, ZFYVE27, ECHDC2,
ACVRL1, MFSD6, PDCD4, TSPAN15, LAD1, PLEKHG6, ABHD3, KIAA0319L, SELENOS, DOK4, ESRRA, PGCKA1, FCSK, SLC35C1, PWWP2B, EPCAM, ACSL5, MS4A8, ABHD17C, UNC13B, TNFRSF14, RAB25, PLCD1, RAP1GAP, GSTK1

Transcription factor: RORC (RAR related orphan receptor C)
